Organism: Homo sapiens
Source: Enrichr library ARCHS4 TFs Coexp
Set type: genes whose expression correlates most with the named gene across public RNA-seq samples
Resource: http://amp.pharm.mssm.edu/archs4

Genes (299):
AC008759.1, AC109829.1, AC127070.1, AC130709.1, ACSBG2, ACTL7A, ACTL7B, ACTRT2, ADAM6, ADAP1, AIRIM, AKAP1, AL121578.7, AL354828.2, ANKRD30BP3, ANKRD53, ANO8, AP2A1, AXDND1, BICRA, BOD1L2, BORCS8, BPIFA3, C10orf62, C12orf57,
C16orf82, C20orf141, C21orf140, C22orf46P, C3orf22, CA5A, CABYR, CAMTA2, CAPZA3, CCDC136, CCDC158, CCDC185, CCDC187, CCDC188, CCDC196, CCDC54, CCDC63, CCDC9, CDK11A, CFAP144P1, CH507-42P11.2, CHFR, CIMAP1D, CLEC16A, CLK2P1,
COL25A1, COX18, CPT1B, CRISP2, CSNK1G2, CST13P, CTD-2008P7.6, DCAF1, DGCR8, DGKZ, DNAJB8, DNAJC4, DOK3, DRAXIN, DRICH1, DYRK1B, ENTREP3, EPHA10, EPN1, EVX2, EXD1, FAM153A, FAM157A, FAM187B, FAM229A,
FBF1, FBRS, FBXW5, FCN1, FNDC8, FOXO6, FSCB, FSCN1P1, FUNDC2P2, GARIN1A, GARIN1B, GARIN2, GARIN3, GARIN4, GARIN5B, GARIN6, GLT1D1, GOLGA2P6, GOLGA6B, GOLGA6C, GOLGA6D, GOLGA6L10, GOLGA6L17P, GOLGA6L2, GOLGA6L22,
GOLGA6L3P, GOLGA6L5P, GOLGA6L6, GOLGA6L7, GOLGA8F, GOLGA8G, GOLGA8K, GOLGA8O, GOLGA8T, GPR137, GTF2IP20, H1-7, H1-9P, HDAC10, HDAC11, HDAC4, HINT3, HLA-F, HOMER2P1, HOMER2P2, INTS1, INTS11, IQCE, IQCF4P, ISG20L2,
IZUMO1, KIF2B, KLHDC4, KLHL10, KRT18P48, LELP1, LMNTD2, LPIN1, LRCH4, LRTM3, MAPK3, MARK2P9, MBOAT7, MED25, MEIOC, MEX3B, MNT, MROH5, MROH7, MROH7-TTC4, MS4A14, MSTO2P, MYCBPAP, MYH7B, NNAT,
NPIPB4, NSUN4, NT5C1B, NUPR2, ODF1, ODF2, OR2H1, OR7E36P, PCSK4, PGK2, PHF1, PHF7, PHOSPHO1, PLEKHH1, PLEKHM1P1, PLPPR2, PPP1R2C, PPP1R37, PPP2R3B, PRM2, PRM3, PRNT, PROCA1, PROSER3, PRR30,
PTOV1, QPCTL, RABGGTB, RARA, RGS22, RNF133, RNF148, RNF151, RNF187, RP11-100G15.12, RP11-104H15.12, RP11-1379J22.7, RP11-141C7.3, RP11-206L10.2, RP11-212P7.1, RP11-249L12.1, RP11-24M17.5, RP11-291L22.9, RP11-402G3.5, RP11-404K5.2, RP11-457D20.2, RP11-483E23.2, RP11-486O13.5, RP11-526D8.7, RP11-566K19.5,
RP11-578F21.4, RP11-578O24.2, RP11-613H2.1, RP11-644F5.10, RP11-648O15.1, RP11-797J4.1, RP11-848G14.5, RP11-91K8.4, RP11-974F13.5, RP4-816N1.8, RP5-860F19.8, RPSAP57, RPSAP7, RSPH10B2, RTN3P1, RTP5, RXFP4, SH3GL3, SHARPIN, SIRPD, SLC12A9, SLC38A7, SLFNL1, SMCP, SMKR1,
SORBS3, SOX3, SPACA4, SPAM1, SPATA3, SPATA31A7, SPATA31C1, SPATA31D5P, SPATA31E1, SPATA31F1, SPATA31F2P, SPATA32, SPATC1, SPEM1, SPEM2, SPPL2C, SPZ1, SRRM5, STAM, STPG3, TBATA, TBC1D10B, TBC1D17, TBC1D28, TCP11,
TEX38, TEX44, TEX56P, TLE4, TMCO5A, TMCO5B, TMEM134, TMEM191A, TMEM191C, TMPRSS4, TNP1, TNP2, TNPO2, TNRC18, TPD52L3, TPPP2, TRIM17, TRIM41, TSC2, TSKS, TSLIG3C, TSPAN16, TSSK1B, TSSK2, TSSK6,
TTC7A, TTLL8, TXNDC2, U51561.1, UBALD1, UBE2MP1, UBE2U, UBL4B, UBQLN3, UBQLN4P1, UBQLNL, VN1R32P, WDR97, WDTC1, XXBAC-BPG32J3.22, ZDHHC19, ZFTRAF1, ZMYND15, ZNF429, ZNF444, ZNF513, ZNF619, ZNF865, ZSWIM9

Set: ZNF213 human tf ARCHS4 coexpression
